DNA replication, synthesis of primer
Candida tropicalis MYA-3404, Gene Ontology annotations

The synthesis of a short nucleotide polymer using one strand of unwound DNA as a template. The product is usually a RNA molecule between 4-15 nucleotides long that provides a free 3'-OH that can be extended by DNA-directed DNA polymerases. In certain conditions, for example in response to DNA damage, some primases synthesize a DNA primer.

Identifier: GO:0006269
Parent terms: is a RNA biosynthetic process; part of DNA-templated DNA replication
Aspect: biological process
Evidence codes: IEA electronic annotation

Genes annotated directly (2):
- CTRG_06141 (DNA primase subunit): acts upstream of or within, IEA
- PRI2 (DNA primase subunit): acts upstream of or within, IEA
